# eosinophilic gastroenteritis

Organism: Homo sapiens
Source: Harmonizome dataset DISEASES Text-mining Gene-Disease Association Evidence Scores
Set type: disease
Association: gene-disease associations from automated text-mining of biomedical literature
Measurement: association by text-mining

Genes (28):
- IL5 (interleukin 5)
- RNASE3 (ribonuclease A family member 3)
- CSN3 (casein kappa)
- GIMAP5 (GTPase, IMAP family member 5)
- FIP1L1 (factor interacting with PAPOLA and CPSF1)
- MED28 (mediator complex subunit 28)
- GPT (glutamic--pyruvic transaminase)
- ATP12A (ATPase H+/K+ transporting non-gastric alpha2 subunit)
- ATP4A (ATPase H+/K+ transporting subunit alpha)
- CILK1 (ciliogenesis associated kinase 1)
- EPX (eosinophil peroxidase)
- LALBA (lactalbumin alpha)
- ALB (albumin)
- PDGFRA (platelet derived growth factor receptor alpha)
- IL3 (interleukin 3)
- CSF2 (colony stimulating factor 2)
- CSN1S1 (casein alpha s1)
- CCL11 (C-C motif chemokine ligand 11)
- HLA-DQB1 (major histocompatibility complex, class II, DQ beta 1)
- TGM2 (transglutaminase 2)
- TSLP (thymic stromal lymphopoietin)
- CD4 (CD4 molecule)
- IL4 (interleukin 4)
- MEFV (MEFV innate immunity regulator, pyrin)
- MS4A2 (membrane spanning 4-domains A2)
- SELL (selectin L)
- C5AR1 (complement C5a receptor 1)
- CHAT (choline O-acetyltransferase)
